Organism: Homo sapiens
Source: Harmonizome
Statements describing functions of genes distilled from biomedical publications

paracoccidioidomycosis: CTLA4, IFNG, IL10, IL4, NOS2
  A primary systemic mycosis that results_in systemic fungal infection located_in mucosa, located_in lymph nodes, located_in bone, located_in skin or located_in lungs, has_material_basis_in Paracoccidioides brasiliensis. (Human Disease Ontology, DOID_12662)
mir355related: BIRC5, MIR335
s52a: BST2, CD4
aichi: ACBD3, PI4KB
lipooxygenase: ACSL4, ALOX12, PTGS2
mirna7: MIR7-1, RAPGEF3
mir217e2f3: E2F3, MIR217
pso: CMA1, SERPINB4
n19: HLA-G, MKI67
enuresis: AVP, AVPR2, DRD4, HTR2A, NOS1, NOS3
  Lack of the ability to control the urinary bladder leading to involuntary urination at an age where control of the bladder should already be possible. (Human Phenotype Ontology, HP_0000805)
rostrocaudal: EFNA2, GLI2
p38ip: ATG9A, MAPK14, SUPT20H
multikinase: CCL4, IPMK, MCL1, NR5A1, TP53, XIAP
pia: AKT1, KCNK3, KCNK9, PIK3CB
lax: CTLA4, LAX1, RAB8A
aminonucleoside: NDST1, VEGFA
mir3613p: MIR361, MIR625
sh2sh3: CRK, NPHS1, TEC
pos: ERBB2, PTPRC, RHD, TNF
ecstasy: COMT, SLC6A4, TAAR1
t13910: LCT, POU2F1
mir10: FLT1, KDR, LILRB2, MIR10A, NPM1
ramipril: ACE, CCL2, IL10, IL18, NAMPT
  A dipeptide that is the prodrug for ramiprilat, the active metabolite obtained by hydrolysis of the ethyl ester group. An angiotensin-converting enzyme (ACE) inhibitor, used to treat high blood pressure and congestive heart failure. (Chemical Entities of Biological Interest Ontology, CHEBI_8774)
mir520h: HDAC1, MIR328, MIR519C, MIR520H
sulfatide: ANXA5, ARSA, DAB2, PSAP
sicca: CX3CL1, IL1A, IL4, MUC1, TPO
epileptiform: APP, HSD17B1, TACR1
hyponatremia: AVP, CFTR, CKM, NPPA, NPPB, TRPV4
  An abnormally decreased sodium concentration in the blood. (Human Phenotype Ontology, HP_0002902)
galactoside: LGALS3, LGALS7
maguk: CADM1, DLG1, DLG4, MPP3, PIK3R1, TJP1

Collection: GeneRIF Biological Term Annotations
